# Highly expressed in Fibroblast dermal

Organism: Homo sapiens
Source: miEAA, Cellular miRNAome Highly expressed mature

microRNAs (10):
- hsa-let-7a-5p
- hsa-miR-10a-5p
- hsa-miR-10b-5p
- hsa-miR-143-3p
- hsa-miR-191-5p
- hsa-miR-21-5p
- hsa-miR-22-3p
- hsa-miR-222-3p
- hsa-miR-26a-5p
- hsa-miR-92a-3p
